# Zinc iModulon

Organism: Escherichia coli K-12 MG1655
Source: iModulonDB, dataset precise278
Method: independent component analysis of an RNA expression compendium
Expression variance explained: 0.01%

Member genes:
- cueO (b0123): cuprous oxidase/multicopper oxidase with role in copper homeostasis [Secondary metabolites biosynthesis, transport, and catabolism]
- ykgM (b0296): putative ribosomal protein [Translation, ribosomal structure and biogenesis]
- copA (b0484): Cu(+) exporting P-type ATPase [Inorganic ion transport and metabolism]
- pliG (b1178): inhibitor of g-type lysozyme [Function unknown]
- mepM (b1856): peptidoglycan DD-endopeptidase MepM [Cell wall/membrane/envelope biogenesis]
- znuA (b1857): Zn(2(+)) ABC transporter periplasmic binding protein [Inorganic ion transport and metabolism]
- znuC (b1858): Zn(2(+)) ABC transporter ATP binding subunit [Inorganic ion transport and metabolism]
- znuB (b1859): Zn(2(+)) ABC transporter membrane subunit [Inorganic ion transport and metabolism]
- zinT (b1973): metal-binding protein ZinT [Function unknown]
- yodB (b1974): putative cytochrome [Energy production and conversion]
- zntA (b3469): Zn(2(+))/Cd(2(+))/Pb(2(+)) exporting P-type ATPase [Inorganic ion transport and metabolism]
- ykgO (b4506): putative ribosomal protein [Translation, ribosomal structure and biogenesis]

Regulator: ZntR or Zur
Function: Zinc homeostasis
Category: Metal Homeostasis
Overlap with the known regulon: precision 58%, recall 100%
